Cell type: Memory B cell, Lymphoid tissue
Species: Mus musculus
Database: CellMarker 2.0
Cell Ontology: CL:0000787
Tissue: Lymphoid tissue
Condition: normal

Marker genes (10):
- CD273: company (PMID )
- Cd38 (CD38 antigen): company (PMID )
- Cd80 (CD80 antigen): company (PMID )
- Cd84 (CD84 antigen): company (PMID )
- Cd86 (CD86 antigen): company (PMID )
- Nt5e (5' nucleotidase, ecto): reported as CD73; company (PMID )
- Pax5 (paired box 5): company (PMID )
- PBF1: company (PMID )
- Ptprc (protein tyrosine phosphatase receptor type C): reported as CD45R; company (PMID )
- Spib (Spi-B transcription factor (Spi-1/PU.1 related)): reported as Spi-B; company (PMID )
